# hereditary ATTR amyloidosis

Organism: Homo sapiens
Source: GenCC gene-disease validity submissions

Genes (1):
- TTR (transthyretin): definitive (autosomal dominant, ClinGen) PMID:1570831 PMID:1626570

Identifier: MONDO:0017132
